hsa-miR-30e
Homo sapiens, miRecords validated targets

Validated targets (1):
- UBE2I (ubiquitin conjugating enzyme E2 I): PMID 19223510
